GO0015884 folic acid transport
Homo sapiens, miEAA, miRWalk GO mature

microRNAs (16):
hsa-let-7b-5p, hsa-miR-1-3p, hsa-miR-122-5p, hsa-miR-125b-5p, hsa-miR-16-5p, hsa-miR-18a-3p, hsa-miR-192-5p, hsa-miR-215-5p, hsa-miR-26b-5p, hsa-miR-32-5p, hsa-miR-335-5p, hsa-miR-363-3p, hsa-miR-375-3p, hsa-miR-484, hsa-miR-93-5p, hsa-miR-98-5p
